# Myosin chains

Organism: Homo sapiens
Source: HGNC gene groups

Myosin heavy chains (40):
MYH1, MYH10, MYH11, MYH13, MYH14, MYH15, MYH16, MYH2, MYH3, MYH4, MYH6, MYH7, MYH7B, MYH8, MYH9, MYO10, MYO15A, MYO15B, MYO16, MYO18A, MYO18B, MYO19, MYO1A, MYO1B, MYO1C,
MYO1D, MYO1E, MYO1F, MYO1G, MYO1H, MYO3A, MYO3B, MYO5A, MYO5B, MYO5C, MYO6, MYO7A, MYO7B, MYO9A, MYO9B

Myosin light chains (MYL) (13):
MYL3, MYL2, MYL11, MYL4, MYL6B, MYL6, MYL12B, MYL9, MYL1, MYL12A, MYL10, MYL7, MYL5

Identifier: HGNC group 3562
Child terms with annotated genes: Myosin heavy chains (40); Myosin light chains (MYL) (13)
